extrinsic component of presynaptic endocytic zone membrane (GO:0098894)
Mus musculus, miEAA, GO Annotations indirect mature

microRNAs (8):
- mmu-miR-181a-5p
- mmu-miR-223-3p
- mmu-miR-24-3p
- mmu-miR-301b-3p
- mmu-miR-324-3p
- mmu-miR-362-5p
- mmu-miR-425-5p
- mmu-miR-7b-5p
